TEGTOCICLIB
Homo sapiens, Probes & Drugs

Targets (9):
- CCNA2 (cyclin A2): biochemical pActivity 6.96
- CCND1 (cyclin D1): biochemical pActivity 6.96
- CCNE1 (cyclin E1): biochemical pActivity 8.9
- CDK1 (cyclin dependent kinase 1): biochemical pActivity 6.96
- CDK2 (cyclin dependent kinase 2): inhibitor; biochemical pActivity 8.94
- CDK4 (cyclin dependent kinase 4): biochemical pActivity 6.96
- CDK6 (cyclin dependent kinase 6): biochemical pActivity 6.33
- CDK9 (cyclin dependent kinase 9): biochemical pActivity 6.75
- GSK3B (glycogen synthase kinase 3 beta): biochemical pActivity 6.27
